Organism: Homo sapiens
Source: DGIdb

Targets (4):
- HTR2A (5-hydroxytryptamine receptor 2A): inhibitor; ChEMBL, GuideToPharmacology, TTD, TdgClinicalTrial
- HTR2B (5-hydroxytryptamine receptor 2B): inhibitor; GuideToPharmacology
- HTR2C (5-hydroxytryptamine receptor 2C): inhibitor; GuideToPharmacology, TTD
- KCNH2 (potassium voltage-gated channel subfamily H member 2): TTD

Compound: VOLINANSERIN
